TNFRSF13B (Homo sapiens): relations recorded in MSigDB transcription factor motif sets

TNFRSF13B has its expression controlled by ETS2; GABPA; GABPB2; POU2F1.